# SMAD1 (SMAD family member 1)

Organism: Homo sapiens
Source: TransmiR v3, literature

Repressed microRNAs (5):
- hsa-mir-302a: PMID 22988237
- hsa-mir-302b: PMID 22988237
- hsa-mir-302c: PMID 22988237
- hsa-mir-302d: PMID 22988237
- hsa-mir-367: PMID 22988237

Regulated microRNAs, direction not stated (1):
- hsa-mir-32: HCT-116, DNA pull-down assay and mass spectrometry (MS); PMID 30881496
